Organism: Homo sapiens
Source: ChEA3 tissue library, liver
Content: genes co-expressed with the factor in samples of this tissue

Co-expressed genes (300):
SIX2, PDGFRB, HOXC6, CHRNA9, NOTCH3, CA12, PLCD4, NCOR2, HOXC5, CBX2, SH3PXD2B, N4BP3, ADAM12, SOX18, GLDN, RAB31, GAS1, CACNB1, PTPRU, MPP2, FOXO6, GDF1, STXBP1, HOXC9, ERMN,
HOMER3, CSNK1E, AL589743.1, PLXND1, ANKRD13B, RABL6, CERS1, POLR2A, ASPNAT, KCTD17, RPL8, ABC7-42404400C24.1, DLX3, RIMS4, GRIN2D, PPP1R18, RFX8, LMO1, HCFC1, ZNF385A, SETD1A, L1CAM, CDKN2A, PRRC2A, AVPR2,
DNAH10, MLLT1, SF3A1, OLAH, PRRX1, IRX5, NACC1, SHISAL1, IL24, GTF2IRD1, ITGA10, TLE2, DIO2, AKR1B1, EHMT2, HR, ARHGAP39, TTC4P1, AE000658.25, NPY4R, MROH9, TMEM250, RP11-350O14.18, MRC2, SMIM45,
GPRIN1, KRT81, HOXC10, PITX1, AOC2, FLYWCH2, KATNB1, NONO, MYPN, B4GALNT1, VARS1, BARHL1, NPY4R2, PRAME, MTCL2, SEPTIN5, RP11-546B8.6, MAPT, ZNF503, FMNL3, HIP1, GPR173, LZTS2, CCN4, CYCSP6,
PRRT1, PKD1P6, FBXO32, A4GALT, STAC2, PODXL2, PRR12, CAD, BASP1, SPOCD1, HTRA3, RP11-31H15.2, GAS2L1, SEZ6, PKD1, RP11-434D2.9, GABRQ, MNX1, TCOF1, CENPB, ATP1A3, APOD, SLC16A3, SHOX2, DLG4,
SOX12, OBSCN, DHX37, SAMD4B, ADCY3, ATN1, CDK5R2, RILPL1, ASPHD1, PRPF8, TANC2, MAP3K10, CIZ1, PAX4, NELFB, FIBCD1, TULP3, RP11-428O23.1, PRRC2B, ELOVL3, LHX5, MAML1, NMNAT2, NDOR1, CTD-2319I12.3,
MAMLD1, PTPN12, SLC6A6, TIMP1, IRAK1, NCKAP5L, ADGRL1, STRN4, RECQL4, TLE3, WNT6, TLE5, CEP131, E2F1, RP11-958N24.1, PI15, HAS2, ENTREP3, EN1, CDR2L, NUP210, ELK3, CDC25B, SLC25A6, GATA2,
AC009299.5, MGAT5B, NRM, TKT, ATP13A1, RP1-85D24.1, SPINDOC, GBX2, KIF3C, PLPP7, HMGXB3, AC024162.2, PTBP1, SETD1B, PRKAR1B, ULK1, KMT2D, NCKIPSD, EFTUD2, COL6A2, GIT1, MECP2, LAMA5, DMRTA2, AC104057.1,
PIAS4, IGFBP5, PPP1R14C, DLX1, WDR86, PDXK, PRDM15, MYBBP1A, PTPRS, DMWD, CHI3L2, RP11-540B6.3, CLMP, ABL1, TLX3, DCAF13P2, GDI1, NPTX2, FOXM1, EPS15L1, CDC42EP1, NBL1, CMIP, LEP, VIT,
SMARCA4, DHX30, INTS1, ADAMTS7, LRRC26, ADPRHL1, MMP17, MEX3D, HSPG2, DDX54, RP11-12A20.4, FBXL16, PSMC3IP, LAS1L, RRP1B, PKIG, ADARB1, DDIT4, TP73, PLCB3, SAMD1, CHAF1A, BICD2, TMEM39B, DDX41,
MED12, DUSP5P1, MMP13, DUXAP9, CH507-42P11.8, ZMYND19, VAX2, ANAPC2, ZNF219, WSCD1, AK4P3, FOXK1, PKN3, FLYWCH1, KIF7, MEPCE, ISL2, PLCD3, DDX51, SPHK1, OSBPL5, HPCAL1, ITGA5, PWP2, DROSHA,
BRD3, AGPAT1, RPTOR, RASA3, NOTCH1, EMD, SSTR5, MTA1, PHF21B, AC009336.19, BTBD2, SLC7A5, RP11-666O2.4, RP11-989E6.11, TGFBI, ALPG, SCAF1, IGF1R, PLXNB3, UGT1A7, SPRY3, NUP188, CCDC177, CFAP96, COL6A4P1

Transcription factor: IRX3 (iroquois homeobox 3)
